GO term: tau-protein kinase activity
Species: Rattus norvegicus
Database: Gene Ontology annotations
Description: Catalysis of the reaction: ATP + tau-protein = ADP + O-phospho-tau-protein on serine and threonine residues.
Identifier: GO:0050321
Synonyms: [Tau protein] kinase activity
Parent terms: is a protein serine/threonine kinase activity
Aspect: molecular function
Evidence codes: IBA biological aspect of ancestor; IDA direct assay; IEA electronic annotation; IMP mutant phenotype; ISO sequence orthology; ISS sequence or structural similarity

Genes annotated directly (13):
- Mark4 (microtubule affinity regulating kinase 4): enables, IBA; ISO
- Cdk5 (cyclin-dependent kinase 5): enables, IDA PMID:15994305
- Csnk1d (casein kinase 1, delta): enables, IEA; ISS; ISO
- Phkg1 (phosphorylase kinase catalytic subunit gamma 1): enables, IEA
- Mark3 (microtubule affinity regulating kinase 3): enables, ISS; IBA; ISO
- Gsk3a (glycogen synthase kinase 3 alpha): enables, IEA
- Mark1 (microtubule affinity regulating kinase 1): enables, IDA PMID:9108484; IEA; ISO
- Ttbk1 (tau tubulin kinase 1): enables, ISO
- Mark2 (microtubule affinity regulating kinase 2): enables, IDA PMID:14517247; IMP (regulates microtubule binding) PMID:24251416; IEA; IBA; 1 more
- Brsk2 (BR serine/threonine kinase 2): enables, IEA; ISS; IBA; ISO
- Gsk3b (glycogen synthase kinase 3 beta): enables, IDA PMID:16735023; IEA; ISS; IBA; 1 more
- Prkaa1 (protein kinase AMP-activated catalytic subunit alpha 1): enables, IEA
- Brsk1 (BR serine/threonine kinase 1): enables, IEA; ISS; IBA; ISO

Genes annotated directly: enables, IBA (5):
LOC134479633, LOC134479831, Smokl2, Smokl4, Smokl9
